# nucleocytoplasmic transport

Organism: Candida albicans SC5314
Source: Gene Ontology annotations
Aspect: biological process
Evidence codes: IEA electronic annotation; ISS sequence or structural similarity

The directed movement of molecules between the nucleus and the cytoplasm.

Genes annotated directly (2):
- GSP1 (Ran GTPase): acts upstream of or within, IEA; ISS PMID:10854789
- YRB1 (Ran GTPase-binding protein): acts upstream of or within, IEA; ISS PMID:11447597

Genes annotated directly: acts upstream of or within, IEA (5):
CAALFM_C105660CA SMP2 CAALFM_C403850WA NUP49 CAALFM_C405180CA

Further genes annotated to more specific terms (75):
CAALFM_C102240WA CAALFM_C104040CA CAALFM_C105630CA CAALFM_C106590CA CAALFM_C107690CA CAALFM_C108110WA CAALFM_C111910WA CAALFM_C201220WA CAALFM_C202720WA CAALFM_C204730WA CAALFM_C204870CA CAALFM_C205220CA CAALFM_C205270WA CAALFM_C205530CA CAALFM_C209040WA CAALFM_C301520CA CAALFM_C304590WA CAALFM_C305990CA CAALFM_C306440WA CAALFM_C307050WA CAALFM_C500150CA CAALFM_C500840WA CAALFM_C503550WA CAALFM_C504610WA CAALFM_C504960WA
CAALFM_C505460CA CAALFM_C602230WA CAALFM_C700340CA CAALFM_C704200CA CAALFM_CR02610CA CAALFM_CR07080WA CAALFM_CR08330WA CEX1 CRM1 CTA2 CTA24 CTA26 DBP5 ECM1 ELF1 GBP2 GCR3 GLE1 GLE2 KAP120 KIC1 LTV1 MEX67 MLP1 MSN5
MTR10 MTR2 NMD3 NMD5 NPL3 NSP1 NTF2 NUP159 NUP188 NUP60 NUP82 NUP84 NUP85 PDR6 POM152 RNA1 SAC3 SBP1 SDA1 SEC13 SUB2 TLO1 TLO9 UTP22 UTP8

Identifier: GO:0006913
Parent terms: is a nuclear transport
Child terms with annotated genes: nuclear export (62); import into nucleus (32)
